Organism: Saccharomyces cerevisiae S288C
Source: Saccharomyces Genome Database phenotype annotations

Genes whose perturbation gives this phenotype (7):
- BLI1 (Bli1p): null, systematic mutation set, increased resistance to catechol, a major cell growth inhibitor in lignocellulosic hydrolysate PMID:38450166
- DOG2 (2-deoxyglucose-6-phosphatase): null, systematic mutation set, increased resistance to catechol, a major cell growth inhibitor in lignocellulosic hydrolysate PMID:38450166
- FMP46 (putative redox protein): null, systematic mutation set, increased resistance to catechol, a major cell growth inhibitor in lignocellulosic hydrolysate PMID:38450166
- NMA111 (Nma111p): null, systematic mutation set, increased resistance to catechol, a major cell growth inhibitor in lignocellulosic hydrolysate PMID:38450166
- RNP1 (Rnp1p): null, systematic mutation set, increased resistance to catechol, a major cell growth inhibitor in lignocellulosic hydrolysate PMID:38450166
- KGD1 (alpha-ketoglutarate dehydrogenase KGD1): null, classical genetics, increased tolerance to catechol, a toxic precursor of adipic acid PMID:33889823
- ATR1 (borate transporter): null, systematic mutation set, increased resistance to catechol, a major cell growth inhibitor in lignocellulosic hydrolysate PMID:38450166

Phenotype: resistance to chemicals: increased (catechol)
Parent terms: is a resistance to chemicals: increased
